Kinase: SYK (spleen associated tyrosine kinase)
Organism: Homo sapiens
Source: KEA3, PhosphoSitePlus 2021 library
Content: substrates from PhosphoSitePlus

Substrates (25):
- ARHGDIB (Rho GDP dissociation inhibitor beta)
- BLNK (B cell linker)
- BTK (Bruton tyrosine kinase)
- CBL (Cbl proto-oncogene)
- CFTR (CF transmembrane conductance regulator)
- CTTN (cortactin)
- DUSP3 (dual specificity phosphatase 3)
- FCGR2A (Fc gamma receptor IIa)
- FCGR2C (Fc gamma receptor IIc (gene/pseudogene))
- GCSAM (germinal center associated signaling and motility)
- HCLS1 (hematopoietic cell-specific Lyn substrate 1)
- IKZF1 (IKAROS family zinc finger 1)
- LAT2 (linker for activation of T cells family member 2)
- LAX1 (lymphocyte transmembrane adaptor 1)
- LCP2 (lymphocyte cytosolic protein 2)
- MAPT (microtubule associated protein tau)
- PIP5K1B (phosphatidylinositol-4-phosphate 5-kinase type 1 beta)
- PLCG1 (phospholipase C gamma 1)
- PLCG2 (phospholipase C gamma 2)
- RHBG (Rh family B glycoprotein)
- SHC1 (SHC adaptor protein 1)
- SLC4A1 (solute carrier family 4 member 1 (Diego blood group))
- SNCA (synuclein alpha)
- STAT5A (signal transducer and activator of transcription 5A)
- SYK (spleen associated tyrosine kinase)
